Organism: Homo sapiens
Source: miEAA, GO Annotations indirect mature

microRNAs (1):
- hsa-let-7b-5p

microRNA set: TORC1 complex assembly (GO:1905669)
